Organism: Homo sapiens
Source: Enrichr library Rummagene kinases
Set type: gene sets mined from supplementary tables of open-access papers
Resource: https://rummagene.com/

Genes (68):
- ADARB1 (adenosine deaminase RNA specific B1)
- AKT1 (AKT serine/threonine kinase 1)
- AKT2 (AKT serine/threonine kinase 2)
- AKT3 (AKT serine/threonine kinase 3)
- APC (APC regulator of Wnt signaling pathway)
- BAD (BCL2 associated agonist of cell death)
- CDC42 (cell division cycle 42)
- CSNK2A1 (casein kinase 2 alpha 1)
- CSNK2A3 (casein kinase 2 alpha 3)
- CTNNB1 (catenin beta 1)
- EIF2AK2 (eukaryotic translation initiation factor 2 alpha kinase 2)
- EIF4B (eukaryotic translation initiation factor 4B)
- EIF4E (eukaryotic translation initiation factor 4E)
- EIF4EBP1 (eukaryotic translation initiation factor 4E binding protein 1)
- EIF4G1 (eukaryotic translation initiation factor 4 gamma 1)
- ELK1 (ETS transcription factor ELK1)
- FKBP1A (FKBP prolyl isomerase 1A)
- FKBP1C (FKBP prolyl isomerase family member 1C)
- FOXO1 (forkhead box O1)
- FOXO3 (forkhead box O3)
- GRB10 (growth factor receptor bound protein 10)
- GRB2 (growth factor receptor bound protein 2)
- GSK3B (glycogen synthase kinase 3 beta)
- HSPB1 (heat shock protein family B (small) member 1)
- IGF1 (insulin like growth factor 1)
- IGF1R (insulin like growth factor 1 receptor)
- IRS1 (insulin receptor substrate 1)
- ITGB1 (integrin subunit beta 1)
- JUN (Jun proto-oncogene, AP-1 transcription factor subunit)
- MAP2K1 (mitogen-activated protein kinase kinase 1)
- MAPK1 (mitogen-activated protein kinase 1)
- MAPK14 (mitogen-activated protein kinase 14)
- MAPK8 (mitogen-activated protein kinase 8)
- MTCP1 (mature T cell proliferation 1)
- MYD88 (MYD88 innate immune signal transduction adaptor)
- NFKB1 (nuclear factor kappa B subunit 1)
- NFKBIA (NFKB inhibitor alpha)
- PABPC1 (poly(A) binding protein cytoplasmic 1)
- PABPC3 (poly(A) binding protein cytoplasmic 3)
- PAK1 (p21 (RAC1) activated kinase 1)
- PDPK1 (3-phosphoinositide dependent protein kinase 1)
- PDPK2P (3-phosphoinositide dependent protein kinase 2, pseudogene)
- PIK3CA (phosphatidylinositol-4,5-bisphosphate 3-kinase catalytic subunit alpha)
- PIK3CG (phosphatidylinositol-4,5-bisphosphate 3-kinase catalytic subunit gamma)
- PIK3R1 (phosphoinositide-3-kinase regulatory subunit 1)
- PIK3R2 (phosphoinositide-3-kinase regulatory subunit 2)
- PRKCA (protein kinase C alpha)
- PRKCB (protein kinase C beta)
- PTEN (phosphatase and tensin homolog)
- PTK2 (protein tyrosine kinase 2)
- PTPN11 (protein tyrosine phosphatase non-receptor type 11)
- RAC1 (Rac family small GTPase 1)
- RAF1 (Raf-1 proto-oncogene, serine/threonine kinase)
- RASA1 (RAS p21 protein activator 1)
- RBL2 (RB transcriptional corepressor like 2)
- RHEB (Ras homolog, mTORC1 binding)
- RHOA (ras homolog family member A)
- RPS6KA3 (ribosomal protein S6 kinase A3)
- RPS6KB1 (ribosomal protein S6 kinase B1)
- SHC1 (SHC adaptor protein 1)
- SOS1 (SOS Ras/Rac guanine nucleotide exchange factor 1)
- SRF (serum response factor)
- TCL1A (TCL1 family AKT coactivator A)
- TLR4 (toll like receptor 4)
- TOLLIP (toll interacting protein)
- TSC2 (TSC complex subunit 2)
- WASL (WASP like actin nucleation promoting factor)
- YWHAH (tyrosine 3-monooxygenase/tryptophan 5-monooxygenase activation protein eta)

Set: PMC4767490-oncotarget-06-43048-s003.xls-AKT genes-Unnamed 1 AKT1
Study: PMC4767490
